# ileus

Organism: Danio rerio
Source: Alliance of Genome Resources disease annotations
Evidence codes: IEA electronic annotation

A condition caused by the lack of intestinal PERISTALSIS or INTESTINAL MOTILITY without any mechanical obstruction. This interference of the flow of INTESTINAL CONTENTS often leads to INTESTINAL OBSTRUCTION. Ileus may be classified into postoperative, inflammatory, metabolic, neurogenic, and drug-induced.

Associated genes (14):
- gucy2ca (guanylate cyclase 2Ca): implicated via orthology, IEA based on GUCY2C (Hsa)
- gucy2cb (guanylate cyclase 2Cb): implicated via orthology, IEA based on GUCY2C (Hsa)
- hmox1a (heme oxygenase 1a): marker via orthology, IEA based on Hmox1 (Rno)
- kita (KIT proto-oncogene, receptor tyrosine kinase a): marker via orthology, IEA based on Kit (Rno)
- mhc1uba (major histocompatibility complex class I UBA): implicated via orthology, IEA based on HFE (Hsa)
- mhc1uma (major histocompatibility complex class I UMA): implicated via orthology, IEA based on HFE (Hsa)
- mhc1zba (major histocompatibility complex class I ZBA): implicated via orthology, IEA based on HFE (Hsa)
- mhc1zca (major histocompatibility complex class I ZCA): implicated via orthology, IEA based on HFE (Hsa)
- mhc1zda (major histocompatibility complex class I ZDA): implicated via orthology, IEA based on HFE (Hsa)
- mhc1zea (major histocompatibility complex class I ZEA): implicated via orthology, IEA based on HFE (Hsa)
- mhc1zfa (major histocompatibility complex class I ZFA): implicated via orthology, IEA based on HFE (Hsa)
- mhc1zja (major histocompatibility complex class I ZJA): implicated via orthology, IEA based on HFE (Hsa)
- mmp9 (matrix metallopeptidase 9): marker via orthology, IEA based on Mmp9 (Rno)
- slc6a14 (solute carrier family 6 member 14): implicated via orthology, IEA based on SLC6A14 (Hsa)

Further genes annotated to more specific terms (21):
- myl9b (myosin, light chain 9b, regulatory)
- myh11a (myosin, heavy chain 11a, smooth muscle)
- mylka (myosin, light chain kinase a)
- acta2 (actin alpha 2, smooth muscle)
- myl9a (myosin, light chain 9a, regulatory)
- spry2 (sprouty RTK signaling antagonist 2)
- lmod1a (leiomodin 1a (smooth muscle))
- chrm3a (cholinergic receptor, muscarinic 3a)
- sgo1 (shugoshin 1)
- chrm3b (cholinergic receptor, muscarinic 3b)
- nup35 (nucleoporin 35)
- tlx2 (T cell leukemia homeobox 2)
- lmod1b (leiomodin 1b (smooth muscle))
- ptena (phosphatase and tensin homolog A)
- erbb3a (erb-b2 receptor tyrosine kinase 3a)
- mylkb (myosin light chain kinase b)
- ptenb (phosphatase and tensin homolog B)
- myh11b (myosin, heavy chain 11b, smooth muscle)
- erbb3b (erb-b2 receptor tyrosine kinase 3b)
- flna (filamin A, alpha (actin binding protein 280))
- rrm2b (ribonucleotide reductase M2 b)

Identifier: DOID:8440
Synonyms: ileus of intestine
Parent terms: is a intestinal obstruction
Child terms with annotated genes: intestinal pseudo-obstruction (21)
